GO term: endoplasmic reticulum calcium ion homeostasis
Species: Drosophila melanogaster
Database: Gene Ontology annotations
Description: Any process involved in the maintenance of an internal steady state of calcium ions within the endoplasmic reticulum of a cell or between the endoplasmic reticulum and its surroundings.
Identifier: GO:0032469
Synonyms: calcium ion homeostasis in endoplasmic reticulum; calcium ion homeostasis in ER; endoplasmic reticulum calcium ion concentration regulation; ER calcium ion concentration regulation; ER calcium ion homeostasis; regulation of calcium ion concentration in endoplasmic reticulum
Parent terms: is a intracellular calcium ion homeostasis
Child terms with annotated genes: positive regulation of endoplasmic reticulum calcium ion concentration (1); negative regulation of endoplasmic reticulum calcium ion concentration (1)
Aspect: biological process
Evidence codes: IBA biological aspect of ancestor; IEA electronic annotation; IMP mutant phenotype; ISS sequence or structural similarity

Genes annotated directly (5):
- BI-1 (Bax Inhibitor-1): involved in, IMP PMID:34540824
- CG10470 (uncharacterized protein): involved in, IEA; ISS; IBA
- CG17593 (uncharacterized protein): involved in, IEA
- SelG (Selenoprotein G): involved in, IMP PMID:22082272; IBA
- CG1840 (uncharacterized protein): involved in, IBA

Further genes annotated to more specific terms (2):
THADA, emei
